Gene-disease associations from all sources, text mining included, DisGeNET
Organism: Homo sapiens

MULTIPLE JOINT DISLOCATIONS, SHORT STATURE, AND CRANIOFACIAL DYSMORPHISM WITH OR WITHOUT CONGENITAL HEART DEFECTS: B3GAT3, CHST3, B4GALT7
MULTIPLE JOINT DISLOCATIONS, SHORT STATURE, AND CRANIOFACIAL DYSMORPHISM WITHOUT CONGENITAL HEART DEFECTS: B3GAT3
MULTIPLE MITOCHONDRIAL DYSFUNCTIONS SYNDROME 1: NFU1, BOLA3
MULTIPLE MITOCHONDRIAL DYSFUNCTIONS SYNDROME 2 WITH HYPERGLYCINEMIA: BOLA3
MULTIPLE MITOCHONDRIAL DYSFUNCTIONS SYNDROME 3: IBA57, ISCA2, VTI1A
MULTIPLE MITOCHONDRIAL DYSFUNCTIONS SYNDROME 4: ISCA2, VTI1A, IBA57
MULTIPLE MITOCHONDRIAL DYSFUNCTIONS SYNDROME 5: ISCA1
MULTIPLE MITOCHONDRIAL DYSFUNCTIONS SYNDROME 6: PMPCB
MULTIPLE MYELOMA, t(11;14) TYPE, SUSCEPTIBILITY TO: CCND1
MULTIPLE SELF-HEALING SQUAMOUS EPITHELIOMA, SUSCEPTIBILITY TO: TGFBR1
MULTIPLE SYNOSTOSES SYNDROME 2: GDF5, DMP1, FGF9, GDF5-AS1, NOG
MULTIPLE SYNOSTOSES SYNDROME 4: GDF6
MULTIPLE SYSTEM ATROPHY 1, SUSCEPTIBILITY TO: COQ2
MULTISYSTEMIC SMOOTH MUSCLE DYSFUNCTION SYNDROME: ACTA2, COL5A2, STAMBPL1, ACTB
MUSCLE STIFFNESS, PAINFUL: TRNL1
MUSCULAR DYSTROPHY, AUTOSOMAL RECESSIVE, WITH CARDIOMYOPATHY AND TRIANGULAR TONGUE: LIMS2
MUSCULAR DYSTROPHY, CONGENITAL, 1C: FKRP, DAG1
MUSCULAR DYSTROPHY, CONGENITAL, DAVIGNON-CHAUVEAU TYPE: TRIP4
MUSCULAR DYSTROPHY, CONGENITAL, LMNA-RELATED (disorder): LMNA
MUSCULAR DYSTROPHY, CONGENITAL, WITH CATARACTS AND INTELLECTUAL DISABILITY: INPP5K
MUSCULAR DYSTROPHY, LIMB-GIRDLE, AUTOSOMAL DOMINANT 1: DNAJB6
MUSCULAR DYSTROPHY, LIMB-GIRDLE, AUTOSOMAL DOMINANT 4: CAPN3
MUSCULAR DYSTROPHY, LIMB-GIRDLE, AUTOSOMAL RECESSIVE 21: POGLUT1
MUSCULAR DYSTROPHY, LIMB-GIRDLE, AUTOSOMAL RECESSIVE 23: LAMA2
MUSCULAR DYSTROPHY, LIMB-GIRDLE, TYPE 1B (disorder): LMNA, EMD, PAX7
MUSCULAR DYSTROPHY, LIMB-GIRDLE, TYPE 1C: CAV3, DYSF, ANXA1, MSTN, TRIM72
MUSCULAR DYSTROPHY, LIMB-GIRDLE, TYPE 1E: DES, DNAJB6, LMNA, TNPO3
MUSCULAR DYSTROPHY, LIMB-GIRDLE, TYPE 1F: TNPO3
MUSCULAR DYSTROPHY, LIMB-GIRDLE, TYPE 2I: FKRP, STRN4, DAG1
MUSCULAR DYSTROPHY, LIMB-GIRDLE, TYPE 2J: TTN, TTN-AS1
MUSCULAR DYSTROPHY, LIMB-GIRDLE, TYPE 2L (disorder): ANO5
MUSCULAR DYSTROPHY, LIMB-GIRDLE, TYPE 2M: FKTN
MUSCULAR DYSTROPHY, LIMB-GIRDLE, TYPE 2Q: PLEC
MUSCULAR DYSTROPHY-DYSTROGLYCANOPATHY (CONGENITAL WITH BRAIN AND EYE ANOMALIES), TYPE A, 10: RXYLT1
MUSCULAR DYSTROPHY-DYSTROGLYCANOPATHY (CONGENITAL WITH BRAIN AND EYE ANOMALIES), TYPE A, 11: B3GALNT2, TBCE
MUSCULAR DYSTROPHY-DYSTROGLYCANOPATHY (CONGENITAL WITH BRAIN AND EYE ANOMALIES), TYPE A, 12: POMK
MUSCULAR DYSTROPHY-DYSTROGLYCANOPATHY (CONGENITAL WITH BRAIN AND EYE ANOMALIES), TYPE A, 13: B4GAT1, B3GNT2
MUSCULAR DYSTROPHY-DYSTROGLYCANOPATHY (CONGENITAL WITH BRAIN AND EYE ANOMALIES), TYPE A, 14: GMPPB
MUSCULAR DYSTROPHY-DYSTROGLYCANOPATHY (CONGENITAL WITH BRAIN AND EYE ANOMALIES), TYPE A, 2: POMT2
MUSCULAR DYSTROPHY-DYSTROGLYCANOPATHY (CONGENITAL WITH BRAIN AND EYE ANOMALIES), TYPE A, 3: POMGNT1
